GO term: regulation of branching morphogenesis of a nerve
Species: Sus scrofa
Database: Gene Ontology annotations
Description: Any process that modulates the frequency, rate or extent of branching morphogenesis of a nerve.
Identifier: GO:2000172
Parent terms: is a regulation of morphogenesis of a branching structure
Regulates: regulates branching morphogenesis of a nerve
Child terms with annotated genes: positive regulation of branching morphogenesis of a nerve (1)
Aspect: biological process
Evidence codes: IEA electronic annotation

Genes annotated directly (3):
- RTN4 (reticulon 4): involved in, IEA
- SHOX2 (SHOX homeobox 2): involved in, IEA
- LRRK2 (leucine rich repeat kinase 2): involved in, IEA

Further genes annotated to more specific terms (1):
MAP3K13
